Gene set: 3-aminobenzamide CTD 00001175
Species: Homo sapiens
Database: Enrichr library DSigDB
Set type: genes related to a drug: targets, kinase assay hits, perturbation signatures and literature links
Resource: http://tanlab.ucdenver.edu/DSigDB/DSigDBv1.0/

Genes (22):
ATM, BGLAP, CCND1, CDKN1A, CTNNB1, CYP1A2, CYP2C9, E2F1, HSD17B10, ID2, INS, JUN, MAFA, MYC, PARP1, PARP2, PRKDC, RB1, SPP1, STK11, TERT, TP53
